Organism: Macaca mulatta
Source: Gene Ontology annotations
Aspect: biological process
Evidence codes: IEA electronic annotation

Genes annotated directly (1):
- ITGB1 (integrin subunit beta 1): involved in, IEA

Further genes annotated to more specific terms (269):
A0A1D5Q2E8, ABITRAM, ABL1, ACTG1, ACTN2, ADD1, ADD2, ADD3, AKAP9, ANKRD53, AP1AR, AP3S2, APC, APC2, APOA1, APOE, APP, ARAP1, ARF6, ARFGEF1, ARFIP1, ARFIP2, ARHGAP18, ARHGAP28, ARHGAP35,
ARHGAP40, ARHGAP6, ARHGEF10, ARHGEF10L, ARHGEF15, ARHGEF18, ARHGEF2, ARL2, ARPC5, ARPC5L, ARPIN, ASAP3, ASB2, ATXN7, AURKB, AVIL, BAG4, BAIAP2, BAIAP2L1, BAIAP2L2, BMERB1, BMP10, BRK1, C15orf38, C7H15orf62,
C9orf72, CAMSAP1, CAMSAP2, CAMSAP3, CAPG, CAPZA1, CAPZA2, CAPZA3, CAPZB, CARMIL1, CARMIL2, CARMIL3, CAV3, CCDC88A, CCL11, CCL21, CCL26, CCN2, CDC42, CDC42EP1, CDC42EP3, CDC42EP4, CDH5, CDK5RAP2, CERS5,
CFL2, CGNL1, CHRNA7, CIB1, CIT, CKAP2, CKAP5, CLASP1, CLASP2, CLIP1, CLIP3, CLU, CORO1A, CORO1B, COTL1, CRACD, CRYAB, CSF3, CTNNA2, CTTN, CX3CL1, CYFIP1, CYFIP2, CYRIA, CYRIB,
DAAM2, DBN1, DCTN1, DLC1, DNAI3, DRG1, EDN1, EPHA1, EPS8, ESAM, EVL, F11R, F2RL1, FCHSD1, FCHSD2, FER, FERMT2, FES, FHOD1, FHOD3, FIGNL1, FLII, GAS2L1, GAS2L2, GBA2,
GIT1, GPR65, GSN, HAX1, HCLS1, HDGFL3, HIP1, HIP1R, HSPA8, INPP5J, INPP5K, KANK1, KANK2, KANK3, KANK4, KATNB1, KIF21A, LATS1, LDLR, LIMCH1, LIMK1, LMOD1, LMOD2, LMOD3, LOC114672186,
LOC695267, LOC720054, LOC720791, MAP1A, MAP1B, MAP1S, MAP2, MAP4, MAPRE1, MAPRE3, MAPT, MECP2, MTPN, MTSS1, MYADM, MYOC, NAA80, NAT9, NAV3, NCK1, NCK2, NCKAP1, NCKAP1L, NDST1, NF2,
NME7, NRP1, NUMA1, OMA1, PAK1, PAK2, PAK3, PFDN1, PFDN2, PFDN4, PFDN5, PFDN6, PFN1, PFN2, PFN3, PHLDB2, PICK1, PIK3CA, PIK3R1, PLEK, PLEKHG2, PLEKHH2, PPM1E, PPM1F, PRKCD,
PRKCE, PRKN, PROX1, PRUNE1, PSEN1, PSRC1, PTK2B, PYCARD, RAB40B, RAPGEF3, RASA1, RGCC, RHPN1, RHPN2, ROCK1, ROCK2, RPS3, SCIN, SERPINF2, SH3BP1, SH3PXD2B, SKA1, SLAIN1, SLAIN2, SLIT2,
SNCA, SNX9, SORBS3, SPAST, SSH1, SSH2, SSH3, STMN2, SWAP70, SYNPO2, SYNPO2L, TAOK1, TBCD, TESK1, TGFB3, TGFBR1, TLR9, TMOD1, TMOD2, TMOD3, TMOD4, TOGARAM1, TPX2, TREM2, TSC1,
TTBK2, TTN, TUBB4A, TWF1, TWF2, UBE2D4, USP8, VASP, VIL1, VILL, WAS, WASF1, WASF2, WASF3, WASHC5, WDR1, WHAMM, WNT4, XIRP2

GO term: regulation of supramolecular fiber organization
Any process that modulates the frequency, rate or extent of supramolecular fiber organization.
Identifier: GO:1902903
Parent terms: is a regulation of cellular component organization
Regulates: regulates supramolecular fiber organization
Child terms with annotated genes: regulation of microtubule polymerization (39); regulation of microtubule depolymerization (31); regulation of sarcomere organization (5); regulation of actin filament organization (190); negative regulation of supramolecular fiber organization (114); positive regulation of supramolecular fiber organization (120); regulation of amyloid fibril formation (14)
